microRNA set: mir-551
Species: Rattus norvegicus
Database: miEAA, miRBase Family precursor

microRNAs (1):
- rno-mir-551b
